Set: ARAP2
Species: Homo sapiens
Database: Harmonizome dataset NURSA Protein-Protein Interactions
Description: ArfGAP with RhoGAP domain, ankyrin repeat and PH domain 2. The protein encoded by this gene contains ARF-GAP, RHO-GAP, ankyrin repeat, RAS-associating, and pleckstrin homology domains. The protein is a phosphatidylinositol (3,4,5)-trisphosphate-dependent Arf6 GAP that binds RhoA-GTP, but it lacks the predicted catalytic arginine in the RHO-GAP domain and does not have RHO-GAP activity. The protein associates with focal adhesions and functions downstream of RhoA to regulate focal adhesion dynamics. [provided by RefSeq, Sep 2008] (NCBI Entrez Gene Database, 116984)
Link: http://www.ncbi.nlm.nih.gov/gene/116984
Set type: interacting protein
Association: protein-protein associations by co-occurrence of proteins in complexes recovered using IP-MS
Measurement: protein complex by immuno-precipitation followed by mass spectrometry

Genes (2):
- FADD (Fas associated via death domain)
- FLACC1 (flagellum associated containing coiled-coil domains 1)
